Organism: Homo sapiens
Source: ChEA3 tissue library, cervix
Content: genes co-expressed with the factor in samples of this tissue

Co-expressed genes (300):
KCNIP4, RP11-611O2.3, BBOF1, RP11-815J4.6, SCAMP1, KIZ, BP-2189O9.2, ZFP90, CCDC181, RP11-248C1.3, AC010547.9, KLRA1P, TMEM260, RAI2, SSPN, TRIL, ZNF512, PRKG1, RP11-113D6.10, ABCB4, OR2C3, CLVS2, RNASE4, RP11-903H12.5, SEPTIN14P19,
SCN9A, ASXL3, PABPC5, MRPS31P4, GDF7, SUGT1P1, TSTD3P, GNRHR, DDIT4L, ANKRD20A17P, CSNK1G1, MTURN, MFAP3L, RAB28P5, SLC30A5, YTHDF3, FGF14, IGSF22, GLUD2, LMOD1, ZNF337, WEE2, ZCCHC18, NEFL, ARSL,
AC009120.3, REP15, LDB2, IQUB, FAM90A26, RP11-453E17.3, TEX21P, SMURF2P1, TUNAR, GRM5, MYOT, ZCCHC12, LINC03124, SLC1A7, RAB40A, GLUD1P3, TPTE2P1, PARG, RP11-748H22.1, ERLEC1P1, ATE1OSP, FAM91A3P, IQSEC3, TEX26, NKAPP1,
RP11-848P1.9, RP11-266K4.1, TNNI3K, HSD3BP5, RP11-495P10.10, DPYS, MIPEPP3, FXYD6, RIMBP2, CA3, OR10AB1P, PTCHD3P1, KCNJ10, CTB-16J4.1, RP6-24A23.6, ADH1A, CD27, THBS4, PPIEL, RP11-145E5.5, RP11-301M17.1, XX-CR54.1, PRICKLE2, RP11-23J9.7, TET1,
FBXL13, CILP, ENO4, RAB6C-AS1, PLGLB2, RPSAP41, RP11-50E11.2, LINC02881, OR5BK1P, CTD-2104P17.1, ENPP7P10, TRIM26BP, CTD-2313N18.7, RP11-553K23.2, FMO2, CLSTN2, DIRC3, SPON1, SBSN, RP11-73B2.6, CAPN3, FIGNL2, NTF3, GLUD1P2, PFN1P8,
EVX1, LGR5, RP11-419C5.2, RP11-204M4.2, LRRC7, RPL23AP49, ZNF705EP, DES, PLAC9, DEFB109D, CDX1, SEPTIN7P6, FAM25G, CCDC196, ACSM1, RP11-522B15.6, PODN, ACSM5, GPAA1P1, SMIM10L2A, RP11-182J1.14, CTD-2547E10.6, CSNK1A1P1, NRXN1, RP11-262H14.11,
OR2A1, MRPL35P3, RP11-211N8.3, AC055876.1, RP11-472I20.5, TSPEAR, GUCY2C, ZNF705A, TP53TG3D, RP11-119J18.1, H3-7, UBE2Q2P16, ZNF518A, FAM90A2P, RP11-508N22.9, KIF28P, ERMAP, FXYD2, HMGN2P15, PGBD4P3, RP11-885B4.2, FER1L6, ZNF729, CYP2G1P, RP11-113C12.4,
ADH1C, RP11-100G15.10, CSPG4P5, RPS21P4, GCSHP3, RP11-65B7.2, RP11-89K11.1, GOLGA8VP, RP11-848G14.2, RBBP4P2, CH17-13I23.3, ADAMTS19, RP11-1223D19.1, TPBGL, OR7E101P, ENDOU, TAS2R12P, DLGAP2, AKAP17BP, GPR79P, OR5BA1P, GXYLT1P4, KRTAP5-11, RP11-369J21.13, GLUD1P6,
ULK4P3, RP11-1280N14.3, GUCY1A2, RP11-340E6.1, ERICH6, SNRPCP3, TMC3, CTD-2666L21.1, C1QTNF9, CLRN1, RP11-206L10.8, DEFB109A, TDH, H3P4, FAM90A1, RASA4DP, BMS1P21, ANKRD62P1, ANKRD18EP, HOXA9, RP5-937E21.8, RPL23AP34, RP11-84A14.6, DEFB109B, AC090958.5,
CFAP47, BP-2171C21.2, RP1-152L7.5, UBE2Q2P6, TBC1D26, RP11-404P21.9, AC007875.2, LINC02572, UGT2B7, AC144568.4, CYP4F25P, TRBV27, FXYD6-FXYD2, CTC-250P20.2, OR52V1P, RP13-33H18.1, PPP1R2B, TPTE2P5, RFLNA, RP11-96C23.11, RP11-403I13.9, PTP4A1P6, HMGN2P38, RP13-210D15.4, ACSM4,
SMIM10L2B, RP11-382B18.5, UBE2Q2P11, TMEM238L, AC016582.2, MTTP, OR5BT1P, IDSP1, RP11-15B24.3, RP11-303G3.6, HMGB1P35, HSD3B1, TRGV2, SPTLC1P1, RP11-433C9.3, MGAM2, PPP1R2P2, INHCAP, RP11-98L12.2, UGT2A3, MRPL42P4, GOLGA8M, FAM90A12, AC096579.13, RP11-141C7.2,
RP11-307N16.6, ABCB1, NUS1P2, RP11-741G21.1, RP11-1223D19.2, PPP1R2P1, CTD-2285G11.1, RP11-403I13.4, RP1-131F15.2, CDR1, MUC22, AC023908.1, REG3A, PDZK1P1, CADM3, ACOT6, PKHD1L1, ACSM5P1, MYCN, CLDN34, RP11-481L19.3, LCE3D, RP11-844P9.2, AC092835.2, PRSS2

Transcription factor: ZNF322 (zinc finger protein 322)
